Organism: Homo sapiens
Source: Harmonizome dataset HMDB Metabolites of Enzymes
Set type: metabolite
Association: protein-metabolite associations by manual literature curation
Measurement: association by literature curation

Genes (30):
ATP8B1, ATP10D, PLSCR1, PLD4, ATP8A1, ATP9A, PISD, ATP8A2, ATP8B4, PLTP, CEPT1, PLD3, ATP11A, NAPEPLD, PLSCR4, SELENOI, PLD1, PLSCR3, ATP8B3, PLSCR5, PEBP1, PLD2, ATP10B, ATP8B2, ATP10A,
ATP11B, PEBP4, ABHD4, PLSCR2, ATP11C

Gene list: PE(P-16:0/14:0)
Link: http://www.hmdb.ca/metabolites/HMDB11335
